Disease: Camurati-Engelmann disease
Species: Mus musculus
Database: Alliance of Genome Resources disease annotations
Description: An osteosclerosis characterized by the cortical thickening of the diaphyses of the long bones.
Identifier: DOID:4997
Synonyms: CAEND; Camurati-Engelmann syndrome; CED; diaphyseal dysplasia; diaphyseal hyperostosis; Engelman's disease
Parent terms: is a monogenic disease; is a osteochondrodysplasia; is a osteosclerosis
Child terms with annotated genes: Camurati-Engelmann disease 1 (1); Camurati-Engelmann disease 2 (1)
Evidence codes: TAS traceable author statement

Associated genes (1):
- Mitf (melanogenesis associated transcription factor): implicated, TAS (Mitf<mi-ew>) PMID:11930005

Further genes annotated to more specific terms (2):
- Tgfb2 (transforming growth factor, beta 2)
- Tgfb1 (transforming growth factor, beta 1)
